Organism: Macaca mulatta
Source: Gene Ontology annotations
Aspect: cellular component
Evidence codes: IBA biological aspect of ancestor; IEA electronic annotation

Genes annotated directly (6):
- RPS4Y1 (ribosomal protein S4 Y-linked 1): part of, IEA; IBA
- DHX29 (DExH-box helicase 29): part of, IEA
- LOC703455: part of, IEA
- RPS4X (ribosomal protein S4 X-linked): part of, IEA; IBA
- DDX3X (DEAD-box helicase 3 X-linked): colocalizes with, IEA
- LARP4 (La ribonucleoprotein 4): colocalizes with, IEA

Genes annotated directly: part of, IBA (37):
- A0A5F7ZHN2
- A0A1D5QNX0
- A0A5F8AT36
- LOC711318
- A0A5F8AF04
- F7FNK7
- RPS7 (ribosomal protein S7)
- ARL6IP1 (ARL6 interacting reticulophagy regulator 1)
- RPS15A (ribosomal protein S15a)
- RPS8 (ribosomal protein S8)
- RPS19 (ribosomal protein S19)
- LOC706087
- A0A5F8A012
- F7GUF9
- F6QKX9
- RPS24 (ribosomal protein S24)
- RPS2 (ribosomal protein S2)
- RPS29 (ribosomal protein S29)
- F7A4F5
- F6UCW2
- LOC712267
- A0A5F8A474
- F7HF18
- LOC694067
- A0A1D5QMI1
- F7FQS5
- A0A5F7ZJ57
- A0A5F8AD93
- LOC106999718
- F7CL83
- LOC695218
- RPS23 (ribosomal protein S23)
- A0A5F7ZPG1
- LOC706532
- RPS27L (ribosomal protein S27 like)
- A0A5F7ZP71
- A0A5F7ZU82

Genes annotated directly: part of, IBA; IEA (17):
- FAU (FAU ubiquitin like and ribosomal protein S30 fusion)
- LOC702514
- RPS11 (ribosomal protein S11)
- RPS13 (ribosomal protein S13)
- RPS14 (ribosomal protein S14)
- RPS15 (ribosomal protein S15)
- RPS16 (ribosomal protein S16)
- RPS20 (ribosomal protein S20)
- RPS21 (ribosomal protein S21)
- RPS25 (ribosomal protein S25)
- RPS27 (ribosomal protein S27)
- RPS28 (ribosomal protein S28)
- RPS3 (ribosomal protein S3)
- RPS4Y2 (ribosomal protein S4, Y-linked 2)
- RPS5 (ribosomal protein S5)
- RPS9 (ribosomal protein S9)
- RPSA (ribosomal protein SA)

GO term: cytosolic small ribosomal subunit
The small subunit of a ribosome located in the cytosol.
Identifier: GO:0022627
Parent terms: is a small ribosomal subunit; part of cytosolic ribosome
